phosphatase binding (GO:0019902)
Caenorhabditis elegans, WormEnrichr library GO Molecular Function AutoRIF

Set type: genes linked to the term through PubMed papers that mention both

Genes (96):
- pbo-4 (Na(+)/H(+) exchanger protein 7)
- rga-2 (Rho GTPase-activating protein 20)
- mtm-9 (Myotubularin-related protein 9)
- clk-2 (Telomere length regulation protein clk-2)
- smc-3 (Structural maintenance of chromosomes protein 3)
- sur-6 (Serine/threonine-protein phosphatase 2A regulatory subunit sur-6)
- let-92 (Serine/threonine-protein phosphatase 2A catalytic subunit)
- coh-3 (Rad21/Rec8-like protein C-terminal eukaryotic domain-containing protein)
- nhr-49 (NR LBD domain-containing protein;Nuclear hormone receptor family member nhr-49)
- ssup-72 (RNA polymerase II subunit A C-terminal domain phosphatase ssup-72)
- rskn-1 (Putative ribosomal protein S6 kinase alpha-1;Ribosomal protein S6 kinase)
- brap-2 (BRCA1-associated protein homolog 2)
- ser-5 (G-protein coupled receptors family 1 profile domain-containing protein)
- rsa-1 (Serine/threonine-protein phosphatase 2A regulatory subunit rsa-1)
- let-502 (Rho-associated protein kinase let-502)
- xpa-1 (XPA C-terminal domain-containing protein)
- ceh-34 (Homeobox protein ceh-34)
- lig-4 (DNA ligase IV)
- pph-6 (Serine/threonine-protein phosphatase 6 catalytic subunit)
- egl-15 (Myoblast growth factor receptor egl-15;receptor protein-tyrosine kinase)
- piki-1 (Phosphatidylinositol 3-kinase piki-1)
- paa-1 (putative serine/threonine-protein phosphatase PP2A regulatory subunit)
- pph-5 (Serine/threonine specific protein phosphatases domain-containing protein;Serine/threonine-protein phosphatase 5)
- mpk-1 (Mitogen-activated protein kinase mpk-1)
- tax-6 (Serine/threonine-protein phosphatase 2B catalytic subunit)
- rme-2 (EGF-like domain-containing protein)
- myo-3 (Myosin-3)
- unc-43 (Calcium/calmodulin-dependent protein kinase II association-domain domain-containing protein;Calcium/calmodulin-dependent protein kinase type II)
- dnj-11 (DnaJ homolog subfamily C member 2)
- lem-4 (Ankyrin repeat and LEM domain-containing protein 2 homolog)
- fem-1 (Sex-determining protein fem-1)
- daf-16 (Forkhead box protein O)
- sydn-1 (Synaptic defective enhancer 1)
- rpm-1 (E3 ubiquitin-protein ligase rpm-1)
- unc-5 (Netrin receptor unc-5)
- hsp-90 (Heat shock protein 90)
- igdb-2 (Ig-like and fibronectin type-III domain-containing protein 2)
- unc-6 (Netrin unc-6)
- unc-64 (Syntaxin-1A homolog)
- unc-54 (Myosin-4)
- coh-4 (Rad21/Rec8-like protein C-terminal eukaryotic domain-containing protein)
- lin-45 (Raf homolog serine/threonine-protein kinase)
- puf-8 (PUM-HD domain-containing protein)
- mtm-1 (Phosphatidylinositol-3,5-bisphosphate 3-phosphatase mtm-1)
- unc-44 (AO66 ankyrin;Ankyrin-2;Trans-sialidase;UNC-44;ZU5 domain-containing protein)
- rho-1 (Ras-like GTP-binding protein rhoA)
- eya-1 (Protein phosphatase eya-1)
- mlc-4 (Myosin regulatory light chain)
- cdc-25.2 (M-phase inducer phosphatase;M-phase inducer phosphatase cdc-25.2)
- unc-31 (Calcium-dependent secretion activator)
- egl-1 (Programmed cell death activator egl-1)
- fem-3 (Sex-determination protein fem-3)
- cya-1 (G2/mitotic-specific cyclin-A1)
- chk-2 (Serine/threonine-protein kinase chk-2)
- pmk-1 (Mitogen-activated protein kinase pmk-1)
- pbo-1 (EF-hand domain-containing protein)
- gsp-1 (Serine/threonine-protein phosphatase PP1-alpha)
- mel-11 (cGMP-dependent protein kinase interacting domain-containing protein)
- paxt-1 (Partner of xrn-2 protein 1)
- daf-18 (Phosphatidylinositol 3,4,5-trisphosphate 3-phosphatase and dual-specificity protein phosphatase daf-18)
- ida-1 (Receptor-type tyrosine-protein phosphatase-like ida-1)
- mtm-6 (Phosphatidylinositol-3,5-bisphosphate 3-phosphatase MTMR6;phosphatidylinositol-3,5-bisphosphate 3-phosphatase)
- sek-1 (Dual specificity mitogen-activated protein kinase kinase sek-1)
- rab-3 (Ras-related protein Rab-3)
- mex-5 (Zinc finger protein mex-5)
- gsp-3 (Serine/threonine-protein phosphatase PP1-gamma)
- ndx-4 (Bis(5'-nucleosyl)-tetraphosphatase)
- fem-2 (Protein phosphatase fem-2)
- dlk-1 (Mitogen-activated protein kinase kinase kinase dlk-1)
- pptr-1 (Serine/threonine-protein phosphatase 2A regulatory subunit pptr-1)
- pak-1 (Serine/threonine-protein kinase pak-1)
- ndx-2 (Putative nudix hydrolase 2)
- rhgf-2 (DH domain-containing protein)
- pptr-2 (Serine/threonine protein phosphatase 2A regulatory subunit)
- air-2 (Aurora/IPL1-related protein kinase 2)
- lab-1 (Long arms of the bivalent protein 1)
- fbf-2 (Fem-3 mRNA-binding factor 2)
- skn-1 (BZIP domain-containing protein;Protein skinhead-1)
- cash-1 (Striatin N-terminal domain-containing protein)
- vps-34 (Phosphatidylinositol 3-kinase catalytic subunit type 3)
- rnt-1 (Runt-related transcription factor rnt-1)
- cya-2 (Cyclin-like domain-containing protein)
- max-2 (Serine/threonine-protein kinase max-2;non-specific serine/threonine protein kinase)
- mpz-1 (PDZ domain-containing protein)
- aex-3 (MAP kinase-activating death domain protein)
- vhp-1 (Tyrosine-protein phosphatase vhp-1;protein-tyrosine-phosphatase)
- daf-2 (Insulin-like receptor subunit beta;Protein kinase domain-containing protein;receptor protein-tyrosine kinase)
- fsn-1 (F-box/SPRY domain-containing protein 1)
- cnb-1 (EF-hand domain-containing protein;Protein phosphatase 2B regulatory subunit cnb-1)
- brc-1 (Breast cancer type 1 susceptibility protein homolog;RING-type E3 ubiquitin transferase BRCA1)
- nhx-2 (Na(+)/H(+) exchanger protein 2)
- ndx-1 (Putative nudix hydrolase 1)
- dyn-1 (Dynamin)
- gsp-4 (Serine/threonine-protein phosphatase PP1-delta)
- rec-8 (Meiotic recombination protein rec-8)
- gsp-2 (Serine/threonine-protein phosphatase PP1-beta)
